GO term: voltage-gated calcium channel activity involved in bundle of His cell action potential
Species: Rattus norvegicus
Database: Gene Ontology annotations
Description: Enables the transmembrane transfer of a calcium ion by a voltage-gated channel across the plasma membrane of a bundle of His cardiac muscle cell that contributes to the depolarization phase of an action potential. A voltage-gated channel is a channel whose open state is dependent on the voltage across the membrane in which it is embedded.
Identifier: GO:0086057
Synonyms: voltage-gated calcium channel activity involved in bundle of His cardiac muscle cell action potential
Parent terms: is a voltage-gated calcium channel activity involved in cardiac muscle cell action potential
Aspect: molecular function
Evidence codes: ISO sequence orthology

Genes annotated directly (1):
- Cacna2d1 (calcium voltage-gated channel auxiliary subunit alpha2delta 1): contributes to, ISO
